Organism: Homo sapiens
Source: Enrichr library lncHUB lncRNA Co-Expression
Set type: genes whose expression correlates most with the named gene across public RNA-seq samples
Resource: https://amp.pharm.mssm.edu/lnchub/

Genes (100):
ASB2 PRDX6 NADK2 IL27 BNC2 BMPER APOC2 HPX APOC4-APOC2 RNF115 MTTP ISOC1 LGI2 CHRM2 C17orf100 RTP3 RAB23 PPP1R12B POPDC2 DACT3 ITGA8 CCL16 PROC TMEM200B A1BG
CHRDL2 ASB5 ITIH1 ADAMTS19 MST1 RSPO3 GAMT HSD17B4 AMBP F2 C4BPB FBXL22 KANK2 CCDC50 C8G ASGR1 MYOCD LEAP2 HAO1 FUOM APOC3 ITIH4 OSTN TCF23 UGT2B10
HPR MASP2 DCXR APOC1 CA5A MINDY3 PRSS12 BAG2 MYLK HP JPH2 MAP3K4 DEPDC7 SLC27A5 PRL HOXA11 HS3ST3B1 ASPDH UNC5D APOC4 PIPOX DCX CFHR2 AGXT ITGB1BP2
TRIM55 ZDHHC14 ADISSP MFAP5 HEY2 IL17B GOLT1A OGN TIPE3 PCDH20 UTS2B CPB2 PXMP2 TES TUBE1 SERTM2 NR1I3 MRGPRF GCKR SEL1L2 SAA4 PON1 ANG KCNAB3 PNKD

Gene set: OSTN-AS1
